Organism: Homo sapiens
Source: Enrichr library PFOCR Pathways 2023
Set type: genes read from a pathway figure of a published paper
Resource: https://pfocr.wikipathways.org/

Genes (28):
- MDM2 (MDM2 proto-oncogene)
- NOTCH1 (notch receptor 1)
- JAG1 (jagged canonical Notch ligand 1)
- NBPF14 (NBPF member 14)
- MDM4 (MDM4 regulator of p53)
- GLI3 (GLI family zinc finger 3)
- TLK2 (tousled like kinase 2)
- CDK4 (cyclin dependent kinase 4)
- CSNK1E (casein kinase 1 epsilon)
- PTEN (phosphatase and tensin homolog)
- SMO (smoothened, frizzled class receptor)
- NOTCH2NLA (notch 2 N-terminal like A)
- AKT3 (AKT serine/threonine kinase 3)
- DLL3 (delta like canonical Notch ligand 3)
- KDM5A (lysine demethylase 5A)
- METTL2A (methyltransferase 2A, tRNA N3-cytidine)
- GLI1 (GLI family zinc finger 1)
- PSENEN (presenilin enhancer, gamma-secretase subunit)
- HRAS (HRas proto-oncogene, GTPase)
- METTL2B (methyltransferase 2B, tRNA N3-cytidine)
- SUFU (SUFU negative regulator of hedgehog signaling)
- NOTCH2 (notch receptor 2)
- CCNE1 (cyclin E1)
- MET (MET proto-oncogene, receptor tyrosine kinase)
- PTCH1 (patched 1)
- EGFR (epidermal growth factor receptor)
- SHH (sonic hedgehog signaling molecule)
- FRS2 (fibroblast growth factor receptor substrate 2)

Set: PMC7229984 F1
Study: PMC7229984
